Organism: Homo sapiens
Source: Probes & Drugs

Targets (10):
- CYP1A2 (cytochrome P450 family 1 subfamily A member 2): biochemical pActivity 4.4
- CYP3A4 (cytochrome P450 family 3 subfamily A member 4): biochemical pActivity 4.5
- GABBR1 (gamma-aminobutyric acid type B receptor subunit 1): antagonist; biochemical pActivity 8.75; cellular pActivity 8.36
- GABBR2 (gamma-aminobutyric acid type B receptor subunit 2): antagonist; biochemical pActivity 8.15
- KCTD12 (potassium channel tetramerization domain containing 12): antagonist; biochemical pActivity 8.15
- KCTD16 (potassium channel tetramerization domain containing 16): antagonist; biochemical pActivity 8.15
- KCTD8 (potassium channel tetramerization domain containing 8): antagonist; biochemical pActivity 8.15
- OPRK1 (opioid receptor kappa 1): biochemical pActivity 5.96
- OPRM1 (opioid receptor mu 1): biochemical pActivity 5.89
- SLC6A3 (solute carrier family 6 member 3): biochemical pActivity 6.28

Compound: CGP 54626A
